Organism: Homo sapiens
Source: MSigDB 2026.2.Hs, Human Phenotype Ontology

Members (52):
MBTPS1, CCN6, DDRGK1, FGFR3, POP1, BMPR1B, GNPNAT1, SLC13A1, CTC1, IHH, RTL1, RSPRY1, PIK3C2A, IFT54, RUNX2, TRPV4, LBR, MEG3, TONSL, CANT1, XYLT1, COL2A1, EXOC6B, FN1, CFAP410,
BNIP1, IFNGR1, AIFM1, PRG4, CHST3, MTX2, IFT140, MMP9, CHD4, SHOX, MATN3, RAD21, IDUA, PEX5, SLC39A13, SLC10A7, TMEM67, CCN2, MIR140, POC1A, TRAPPC2, COL9A1, DLK1, B3GALT6, NANS,
COMP, SLC26A2

Set: HP_APLASIA_HYPOPLASIA_INVOLVING_THE_FEMORAL_HEAD_AND_NECK
Aplasia/Hypoplasia involving the femoral head and neck
Exact source: HP:0009108
